Compound: PD217706
Species: Homo sapiens
Database: Probes & Drugs

Targets (4):
- CA1 (carbonic anhydrase 1): biochemical pActivity 4.64
- CA2 (carbonic anhydrase 2): biochemical pActivity 6.88
- CA4 (carbonic anhydrase 4): biochemical pActivity 6.36
- CA9 (carbonic anhydrase 9): biochemical pActivity 7.52
